Organism: Homo sapiens
Source: Harmonizome dataset DisGeNET Gene-Disease Associations
Set type: disease
Association: gene-disease associations curated from genetic association studies
Measurement: genetic association by data aggregation from genome-wide association and other genetic association studies

Genes (7):
ASCL1, EDN3, RET, CYP11B2, GDNF, PHOX2B, CYP11B1

Gene list: Cchs With Hirschsprung Disease
Link: https://www.disgenet.org/browser/0/1/0/C1859049
